Organism: Danio rerio
Source: ZFIN single-gene phenotypes, by affected structure or process
Aspect: biological process

Genes whose perturbation gives this phenotype (1):
- atp1a1a.1 (ATPase Na+/K+ transporting subunit alpha 1a, tandem duplicate 1): (disrupted) atp1a1a.1<m883/m883>; twu34Tg ZDB-PUB-120105-83

Further genes annotated to more specific terms (20):
ccn2a cdc73 cemip2 ctr9 gata5 glrx2 lbx2 paf1 pdgfra robo1 robo4 rtf1 s1pr2 slit2 snai1b sox32 spaw tdgf1 vegfaa yap1

Phenotype: cell migration involved in heart formation
The orderly movement of a cell from one site to another that contribute to the formation of the heart. The initial heart structure is made up of mesoderm-derived heart progenitor cells and neural crest-derived cells.
Identifier: GO:0060974
Parent terms: is a cell migration involved in heart development; part of heart formation
Child terms with annotated genes: neural crest cell migration involved in heart formation (2); cardioblast migration (18)
